# primary hypertrophic osteoarthropathy

Organism: Homo sapiens
Source: Harmonizome dataset DISEASES Text-mining Gene-Disease Association Evidence Scores
Set type: disease
Association: gene-disease associations from automated text-mining of biomedical literature
Measurement: association by text-mining

OMIM mapping confirmed by DO. [SN]. (Human Disease Ontology, DOID_14283)

Genes (8):
- SLCO2A1 (solute carrier organic anion transporter family member 2A1)
- HPGD (15-hydroxyprostaglandin dehydrogenase)
- CD200R1 (CD200 receptor 1)
- CD200 (CD200 molecule)
- DCN (decorin)
- PDGFRB (platelet derived growth factor receptor beta)
- GAST (gastrin)
- BGLAP (bone gamma-carboxyglutamate protein)
